Organism: Homo sapiens
Source: Harmonizome dataset GeneSigDB Published Gene Signatures
Set type: PubMedID
Association: gene-PubMedID associations by PubMedID of publication reporting gene signature
Measurement: association by data aggregation

Genes (14):
CPT1A, EIF5AL1, BNC1, ENPP2, XPO7, COX8C, TMEM52B, NOS1, EGFR, RNASE7, MYNN, ADH1C, DGKH, HSD17B3

Gene list: 20421987-TableS6
Study: PMID:20421987
Link: http://genesigdb.org/genesigdb/signaturedetail.jsp?signatureId=20421987-TableS6
